Organism: Schizosaccharomyces pombe
Source: PomBase single-locus phenotype annotations

Genes whose perturbation gives this phenotype (1):
- pcs2 (phytochelatin synthetase): pcs2delta (deletion, cell growth assay) PMID:10368185

Phenotype: normal growth on selenite ion
A phenotype in which vegetative cell population growth is normal (i.e. indistinguishable from wild type) in a medium containing selenite ions.
Identifier: FYPO:0003509
Synonyms: normal cell population growth in presence of selenite ion; normal cell population growth on selenite ion; normal growth on selenite; normal vegetative cell population growth on selenite ion
Parent terms: is a normal vegetative cell population growth
